HYDROCHLOROTHIAZIDE
Homo sapiens, Harmonizome dataset DGIdb Drug Targets 2026

Link: https://dgidb.org/results?searchType=drug&searchTerms=HYDROCHLOROTHIAZIDE
Set type: drug
Association: protein-drug associations by data aggregation and curation
Measurement: association by data aggregation

Genes (47):
YEATS4 ANKFN1 ILKAP UGGT2 PLCE1 LUC7L2 NELL1 ADO FBXL17 VASP BEST3 DIAPH3 TTC6 NUCB2 SLIT1 CDCA3 HMGCS2 GPR83 NELFCD HSD3B1 USP5 SLC25A31 LRRC15 CSMD1 ALDH1A2
PRKAG2 TCF7L2 CSK FTO SCNN1G SLC12A3 REN TET2 GNB3 NAPEPLD SLC22A1 AGT ACE GRK5 PDE3A NOS3 PRKCA SERPINE1 AGTR1 RAD52 PTGS1 ABCB1
